Organism: Homo sapiens
Source: CellMarker 2.0
Tissue: Kidney
Condition: normal

Marker genes (2):
- ITGB6 (integrin subunit beta 6): experiment (PMID 34795664)
- PAX8 (paired box 8): experiment (PMID 35213222)

Cell type: Descending thin limb cell, Kidney
Papers: Integrative Omics Analysis Unravels Microvascular Inflammation-Related Pathways in Kidney Allograft Biopsies. Frontiers in immunology 2021 (PMID 34795664) | Identification of kidney injury released circulating osteopontin as causal agent of respiratory failure. Science advances 2022 (PMID 35213222)
